GO term: tRNA wobble guanine modification
Species: Mus musculus
Database: Gene Ontology annotations
Description: The process in which a guanine at position 34 of a tRNA is post-transcriptionally modified. The wobble nucleoside of the tRNA sequence  (position 34) corresponds to the first position of the anticodon.
Identifier: GO:0002099
Parent terms: is a tRNA wobble base modification
Child terms with annotated genes: tRNA queuosine(34) biosynthetic process (2)
Aspect: biological process
Evidence codes: IBA biological aspect of ancestor; IDA direct assay; IEA electronic annotation; ISO sequence orthology

Genes annotated directly (4):
- Qtgal (queuosine-tRNA galactosyltransferase): involved in, IBA; IEA; ISO
- Qtman (queuosine-tRNA mannosyltransferase): involved in, ISO
- Qtrt1 (queuine tRNA-ribosyltransferase catalytic subunit 1): involved in, IDA PMID:19414587; IDA PMID:35815944; IEA; ISO
- Qtrt2 (queuine tRNA-ribosyltransferase accessory subunit 2): involved in, IDA PMID:19414587; IDA PMID:35815944; IEA; ISO

Further genes annotated to more specific terms (2):
Qng1, Slc35f2
